# Axon

Organism: Homo sapiens
Source: Harmonizome dataset COMPARTMENTS Curated Protein Localization Evidence Scores 2025
Set type: cellular component
Association: protein-cellular component associations by integrating evidence from manual literature curation
Measurement: association by literature curation

The long process of a neuron that conducts nerve impulses, usually away from the cell body to the terminals and varicosities, which are sites of storage and release of neurotransmitter. (Gene Ontology, GO_0030424)

Genes (339):
ERMN, CABP4, LRRTM1, SEMA6A, BASP1, SLC6A3, SLC6A4, DST, SETX, NCOA3, SPAST, C4A, GHRL, CCSAP, NEFL, OTX2, CLASP2, ACADM, ZC3H14, AZIN2, ZNF804A, KIF21A, APBB1, USP9X, PSEN1,
MYO5A, KIF13B, STMN2, PPT1, GARS1, COPA, OPRM1, EPHB2, CDK5R1, STAT1, MYO9A, FKBP4, TENM2, DSCAM, ZFYVE27, ATOH7, DBN1, MYO1D, CLDN11, SLC4A10, DPYSL3, ATP1A3, MPP2, ERC2, DHX36,
ADAM22, ABITRAM, GRIK3, ALS2, RTN4RL2, LAMP5, FGF13, IGHMBP2, THY1, DTNBP1, MAPK8IP3, GRM7, NRSN1, ALDH1A1, NFIB, SEPTIN14, SEPTIN4, ATCAY, ANG, RNF6, PRRT2, ATP2B3, PACSIN1, ELAVL4, AAK1,
CPNE6, FRMD7, KIRREL3, IQGAP1, PTPRU, PTPRS, SSNA1, L1CAM, KCNAB2, CDK5, MYOC, DVL1, SACS, PTPRN, GPM6A, ZPR1, TPRG1L, ROBO2, FSCN1, TOR1A, ALCAM, PKN1, DAB2IP, RTN4R, LGI3,
TGFB2, SHTN1, CD200, NCMAP, KCNB1, NF1, CPT1C, DIP2B, OLFM1, SIRT2, SPOCK1, GPER1, SRCIN1, FLRT3, FMR1, ADCY8, APP, KCNK4, VSTM5, KCNK2, SLC38A7, ATP7A, CTNNA2, LRP2, FYCO1,
RIPK2, LRRK2, CXADR, SYAP1, KCNA1, APBB2, ADGRL3, KCNA4, PINK1, HDAC6, TMEM108, KLC1, RORA, IQCJ-SCHIP1, TWF2, AUTS2, ADGRL1, DOCK7, EPHA5, EPHA4, PARD3, CRHBP, UNC5C, KCNAB1, HSP90AB1,
NEXN, HCN1, HCN3, HCN2, SLC6A1, PRSS12, MTMR2, DCC, MUL1, SLC6A2, NRP1, CPLX2, HCN4, DSCAML1, CALCR, SCN10A, PCLO, NEO1, SYNJ1, TAOK2, FEZ2, SCN1B, ACTL9, PENK, NTRK3,
NTRK2, HMCN2, VIM, PRPH2, EMB, PLEKHG5, PARK7, KCNC4, NTRK1, NRCAM, ACOD1, KCNQ3, KCNQ2, SLC1A1, EPB41L3, BOC, SHANK2, KIF5C, MYPN, HSP90AA1, METAP2, TBC1D24, MAP1B, FKBP15, SLC18A2,
SLC18A1, SYT8, CD2AP, SYT1, SYT2, SYT4, NTS, SYT5, SYT7, METAP1, SYT12, NPFF, INSRR, NFASC, MYOT, SEMA3A, LZTS1, RIN3, NAV1, SNCA, BRSK1, CDK5R2, KCNA3, IGF1R, UNC80,
CDKL5, CNTN5, CNTN4, CNTN6, CNTN1, PTK2B, PALLD, KCNA2, CPLX3, BRSK2, NRP2, CRHR2, CNTF, ANK3, EXOC4, CNTN2, GRM3, GRM2, RASGRF1, BIN1, PRG2, OPHN1, SLC18A3, CDHR3, CNTNAP1,
NMU, DRD2, CPLX4, CPLX1, CDH8, NRXN1, SCN11A, BDNF, CALB2, SCN8A, GHRH, LLGL1, SPG11, OMP, SLC8A2, SLC8A3, SLC8A1, BAG2, GSK3B, GSK3A, POTEE, POTEF, POTEI, KCNC3, KCNC2,
KCNC1, NEFH, NEFM, KIF1C, KIF1B, KIF1A, INSR, SPTBN4, MMP12, SPTBN1, NGF, POTEJ, RAB5A, SLC5A7, CNTNAP2, SLC4A8, UNC13C, UNC13B, IGSF9, SCN9A, CIB1, UNC13A, AP3D1, RAB3A, DCTN1,
PDYN, TH, UHMK1, MAP9, SCGN, ROBO4, ROBO3, ACTG1, SCN2A, LRRC7, COBL, DYRK1A, TUBB3, LDLRAP1, SNAP25, SNCB, TRIM46, CALB1, STX3, PNOC, COMT, GPRIN1, PRKAA1, PRKAA2, PTK7,
SNCG, NTF4, FSCN3, MAP6, MAP7, MAP4, ACTBL2, RET, TRPV4, MAPT, BSN, SLC2A13, NTF3, MAPK8

Link: http://amigo.geneontology.org/amigo/term/GO:0030424
